Organism: Mus musculus
Source: TFLink, small- and large-scale evidence (part 4 of 5)

Targets, continued:
Pck1, Pck2, Pclaf, Pclo, Pcm1, Pcmt1, Pcmtd1, Pcmtd2, Pcna, Pcnp, Pcnt, Pcnx1, Pcnx2, Pcnx3, Pcnx4, Pcolce, Pcolce2, Pcp4, Pcp4l1, Pcsk4, Pcsk5, Pcsk6, Pcsk7, Pcsk9, Pctp,
Pcx, Pcyox1, Pcyox1l, Pcyt1a, Pcyt1b, Pcyt2, Pdap1, Pdcd10, Pdcd11, Pdcd2, Pdcd2l, Pdcd4, Pdcd5, Pdcd6, Pdcd6ip, Pdcd7, Pdcl, Pdcl3, Pde10a, Pde12, Pde1a, Pde1b, Pde1c, Pde3a, Pde3b,
Pde4a, Pde4b, Pde4c, Pde4d, Pde4dip, Pde5a, Pde6a, Pde6d, Pde7a, Pde7b, Pde8a, Pde8b, Pde9a, Pdf, Pdgfa, Pdgfb, Pdgfc, Pdgfd, Pdgfra, Pdgfrb, Pdgfrl, Pdha1, Pdhb, Pdhx, Pdia3,
Pdia4, Pdia5, Pdia6, Pdik1l, Pdk1, Pdk2, Pdk3, Pdk4, Pdlim1, Pdlim2, Pdlim3, Pdlim4, Pdlim5, Pdlim7, Pdp1, Pdp2, Pdpk1, Pdpn, Pdpr, Pdrg1, Pds5a, Pds5b, Pdss1, Pdss2, Pdxdc1,
Pdxk, Pdxp, Pdzd11, Pdzd2, Pdzd4, Pdzd7, Pdzd8, Pdzd9, Pdzk1, Pdzk1ip1, Pdzph1, Pdzrn3, Pdzrn4, Pea15a, Peak1, Pear1, Pebp1, Pecam1, Pecr, Peds1, Pef1, Peg10, Peg12, Peg3, Peli1,
Peli2, Peli3, Pelo, Pelp1, Pemt, Penk, Pepd, Pepf, Per1, Per2, Per3, Perp, Pes1, Pet100, Pet117, Pex1, Pex10, Pex11a, Pex11b, Pex11g, Pex12, Pex13, Pex14, Pex16, Pex19,
Pex26, Pex3, Pex5, Pex6, Pex7, Pfas, Pfdn1, Pfdn2, Pfdn4, Pfdn5, Pfdn6, Pfkfb1, Pfkfb2, Pfkfb3, Pfkfb4, Pfkl, Pfkm, Pfkp, Pfn1, Pfn2, Pfn4, Pgam1, Pgam5, Pgap1, Pgap2,
Pgap3, Pgap4, Pgap6, Pgbd1, Pgbd5, Pgd, Pgf, Pgghg, Pggt1b, Pgk1, Pgls, Pglyrp1, Pglyrp2, Pgm1, Pgm2, Pgm2l1, Pgm3, Pgm5, Pgp, Pgpep1, Pgpep1l, Pgr, Pgrmc1, Pgrmc2, Pgs1,
Phactr1, Phactr2, Phactr3, Phactr4, Phax, Phb1, Phb2, Phc2, Phc3, Pheta1, Pheta2, Phf1, Phf10, Phf11, Phf12, Phf13, Phf14, Phf19, Phf2, Phf20, Phf20l1, Phf21a, Phf21b, Phf23, Phf24,
Phf3, Phf5a, Phf6, Phf7, Phf8, Phgdh, Phip, Phka1, Phka2, Phkb, Phkg1, Phkg2, Phlda1, Phlda2, Phlda3, Phldb1, Phldb2, Phldb3, Phlpp1, Phlpp2, Phospho1, Phospho2, Phpt1, Phrf1, Phtf1,
Phtf2, Phyh, Phyhd1, Phyhip, Phyhipl, Phykpl, Pi15, Pi16, Pi4k2a, Pi4k2b, Pi4ka, Pi4kb, Pianp, Pias1, Pias2, Pias3, Pias4, Pibf1, Picalm, Pick1, Pid1, Pidd1, Pierce2, Piezo1, Piezo2,
Pif1, Piga, Pigb, Pigc, Pigf, Pigg, Pigh, Pigk, Pigl, Pigm, Pign, Pigo, Pigp, Pigq, Pigr, Pigs, Pigt, Pigu, Pigv, Pigw, Pigx, Pigyl, Pigz, Pih1d1, Pih1d2,
Pik3ap1, Pik3c2a, Pik3c2b, Pik3c2g, Pik3c3, Pik3ca, Pik3cb, Pik3cd, Pik3cg, Pik3ip1, Pik3r1, Pik3r2, Pik3r3, Pik3r4, Pik3r5, Pik3r6, Pikfyve, Pilrb1, Pilrb2, Pim2, Pim3, Pimreg, Pin1, Pin4, Pink1,
Pinlyp, Pinx1, Pip4k2a, Pip4k2b, Pip4k2c, Pip4p1, Pip4p2, Pip5k1a, Pip5k1b, Pip5k1c, Pip5kl1, Pipox, Pir, Pisd, Pithd1, Pitpna, Pitpnb, Pitpnc1, Pitpnm1, Pitpnm2, Pitpnm3, Pitrm1, Pitx2, Pitx3, Piwil2,
Piwil4, Pja1, Pja2, Pjvk, Pkd1, Pkd1l2, Pkd2, Pkd2l1, Pkd2l2, Pkdcc, Pkdrej, Pkia, Pkib, Pkig, Pklr, Pkm, Pkmyt1, Pkn1, Pkn2, Pkn3, Pknox1, Pknox2, Pkp2, Pkp3, Pkp4,
Pla1a, Pla2g12a, Pla2g15, Pla2g1b, Pla2g2c, Pla2g2e, Pla2g4a, Pla2g4e, Pla2g4f, Pla2g5, Pla2g6, Pla2g7, Plaa, Plaat1, Plaat3, Plaat5, Plac8, Plag1, Plagl1, Plagl2, Plat, Plau, Plaur, Plb1, Plbd2,
Plcb1, Plcb2, Plcb3, Plcb4, Plcd1, Plcd3, Plce1, Plcg1, Plcg2, Plch1, Plch2, Plcl1, Plcl2, Plcxd1, Plcxd2, Pld1, Pld2, Pld3, Pld5, Pld6, Plec, Plek, Plek2, Plekha1, Plekha2,
Plekha3, Plekha4, Plekha5, Plekha6, Plekha7, Plekha8, Plekhb1, Plekhb2, Plekhd1, Plekhf1, Plekhf2, Plekhg1, Plekhg2, Plekhg3, Plekhg4, Plekhg5, Plekhg6, Plekhh1, Plekhh2, Plekhh3, Plekhj1, Plekhm1, Plekhm2, Plekhm3, Plekho1,
Plekho2, Plekhs1, Plet1, Plg, Plgrkt, Plin2, Plin3, Plin4, Plin5, Plk1, Plk2, Plk3, Plk4, Plk5, Pllp, Plod1, Plod2, Plod3, Plp2, Plpbp, Plpp1, Plpp2, Plpp3, Plpp4, Plpp5,
Plpp6, Plpp7, Plppr1, Plppr2, Plppr3, Plppr4, Plppr5, Plrg1, Pls1, Pls3, Plscr1, Plscr2, Plscr3, Plscr4, Pltp, Plxdc1, Plxdc2, Plxna1, Plxna2, Plxna3, Plxna4, Plxnb1, Plxnb2, Plxnb3, Plxnc1,
Plxnd1, Pm20d1, Pm20d2, Pmaip1, Pmel, Pmepa1, Pmf1, Pml, Pmm1, Pmm2, Pmp22, Pmpca, Pmpcb, Pms1, Pms2, Pmvk, Pnck, Pnisr, Pnkd, Pnkp, Pnldc1, Pnliprp1, Pnma1, Pnma8a, Pnma8b,
Pnmt, Pnn, Pno1, Pnp, Pnpla2, Pnpla3, Pnpla6, Pnpla7, Pnpla8, Pnpo, Pnpt1, Pnrc1, Pnrc2, Poc1a, Poc1b, Poc5, Podn, Podnl1, Podxl, Podxl2, Pofut1, Pofut2, Pofut4, Pogk, Poglut1,
Poglut2, Poglut3, Pogz, Pola1, Pola2, Polb, Pold1, Pold2, Pold3, Pold4, Poldip2, Poldip3, Pole, Pole2, Pole3, Pole4, Polg, Polg2, Polh, Poli, Polk, Poll, Polm, Poln, Polq,
Polr1a, Polr1b, Polr1c, Polr1d, Polr1e, Polr1f, Polr1g, Polr1h, Polr1has, Polr2a, Polr2b, Polr2c, Polr2d, Polr2e, Polr2f, Polr2g, Polr2h, Polr2i, Polr2j, Polr2k, Polr2l, Polr2m, Polr3a, Polr3b, Polr3c,
Polr3d, Polr3e, Polr3f, Polr3g, Polr3gl, Polr3h, Polr3k, Polrmt, Pom121, Pom121l2, Pomgnt1, Pomgnt2, Pomk, Pomp, Pomt1, Pomt2, Pon2, Pon3, Pop1, Pop4, Pop5, Pop7, Popdc1, Popdc2, Popdc3,
Por, Porcn, Pot1a, Pot1b, Pou2af1, Pou2af3, Pou2f1, Pou2f2, Pou3f1, Pou3f3, Pou4f1, Pou6f1, Pou6f2, Ppa1, Ppa2, Ppan, Ppara, Ppard, Pparg, Ppargc1a, Ppargc1b, Ppat, Ppcdc, Ppcs, Ppdpf,
Ppef2, Ppfia1, Ppfia3, Ppfia4, Ppfibp1, Ppfibp2, Pphln1, Ppia, Ppib, Ppic, Ppid, Ppie, Ppif, Ppig, Ppih, Ppil1, Ppil2, Ppil3, Ppil4, Ppil6, Ppip5k1, Ppip5k2, Ppl, Ppm1a, Ppm1b,
Ppm1d, Ppm1e, Ppm1f, Ppm1g, Ppm1h, Ppm1j, Ppm1k, Ppm1l, Ppm1m, Ppme1, Ppox, Ppp1ca, Ppp1cb, Ppp1cc, Ppp1r10, Ppp1r11, Ppp1r12a, Ppp1r12b, Ppp1r12c, Ppp1r13b, Ppp1r13l, Ppp1r14a, Ppp1r14b, Ppp1r14bl, Ppp1r15a,
Ppp1r15b, Ppp1r16a, Ppp1r18, Ppp1r1a, Ppp1r1b, Ppp1r1c, Ppp1r2, Ppp1r21, Ppp1r26, Ppp1r35, Ppp1r36, Ppp1r37, Ppp1r3b, Ppp1r3c, Ppp1r3d, Ppp1r3e, Ppp1r3f, Ppp1r7, Ppp1r8, Ppp1r9a, Ppp1r9b, Ppp2ca, Ppp2cb, Ppp2r1a, Ppp2r1b,
Ppp2r2a, Ppp2r2b, Ppp2r2c, Ppp2r2d, Ppp2r3a, Ppp2r3c, Ppp2r3d, Ppp2r5a, Ppp2r5b, Ppp2r5c, Ppp2r5d, Ppp2r5e, Ppp3ca, Ppp3cb, Ppp3cc, Ppp3r1, Ppp3r2, Ppp4c, Ppp4r1, Ppp4r2, Ppp4r3a, Ppp4r3b, Ppp4r4, Ppp5c, Ppp6c,
Ppp6r1, Ppp6r3, Pprc1, Ppt1, Ppt2, Pptc7, Ppwd1, Pqbp1, Pradc1, Praf2, Prag1, Pramel12, Pramel13, Prc1, Prcc, Prcd, Prcp, Prdm1, Prdm10, Prdm11, Prdm14, Prdm15, Prdm16, Prdm2, Prdm4,
Prdm5, Prdm6, Prdm9, Prdx1, Prdx2, Prdx3, Prdx4, Prdx5, Prdx6, Preb, Prelid1, Prelid2, Prelid3a, Prelid3b, Prelp, Prep, Prepl, Prex1, Prex2, Prg4, Prickle1, Prickle2, Prickle3, Prickle4, Prim1,
Prim2, Prima1, Primpol, Prkaa1, Prkaa2, Prkab1, Prkab2, Prkaca, Prkacb, Prkag1, Prkag2, Prkag3, Prkar1a, Prkar1b, Prkar2a, Prkar2b, Prkca, Prkcb, Prkcd, Prkce, Prkcg, Prkch, Prkci, Prkcq, Prkcsh,
Prkcz, Prkd1, Prkd2, Prkd3, Prkdc, Prkg1, Prkg2, Prkn, Prkra, Prkrip1, Prkx, Prl3b1, Prl6a1, Prlr, Prmt2, Prmt3, Prmt5, Prmt6, Prmt7, Prmt9, Prn, Prnp, Prob1, Proc, Proca1,
Procr, Prodh, Prodh2, Prok1, Prok2, Prokr1, Prom2, Prop1, Prorp, Prorsd1, Pros1, Proser1, Proser2, Proser3, Prox1, Proz, Prpf18, Prpf19, Prpf3, Prpf31, Prpf38a, Prpf38b, Prpf39, Prpf4, Prpf40a,
Prpf40b, Prpf4b, Prpf6, Prpf8, Prps1, Prps1l3, Prps2, Prpsap1, Prpsap2, Prr11, Prr12, Prr13, Prr14, Prr14l, Prr15, Prr15l, Prr16, Prr23a3, Prr29, Prr3, Prr33, Prr36, Prr5, Prr5l, Prr7,
Prrc1, Prrc2a, Prrc2b, Prrc2c, Prrg1, Prrg2, Prrg3, Prrg4, Prrt1, Prrt2, Prrt3, Prrx1, Prrx2, Prss12, Prss23, Prss27, Prss28, Prss29, Prss32, Prss33, Prss36, Prss51, Prss55, Prss57, Prss8,
Prtn3, Prune1, Prune2, Prx, Prxl2a, Prxl2b, Prxl2c, Psap, Psapl1, Psat1, Psd2, Psd3, Psd4, Psen1, Psen2, Psenen, Psg16, Psip1, Pskh1, Psma1, Psma2, Psma3, Psma4, Psma5, Psma6,
Psma7, Psmb1, Psmb10, Psmb11, Psmb2, Psmb3, Psmb4, Psmb5, Psmb6, Psmb7, Psmb8, Psmb9, Psmc1, Psmc2, Psmc3, Psmc3ip, Psmc4, Psmc5, Psmc6, Psmd1, Psmd10, Psmd11, Psmd12, Psmd13, Psmd14,
Psmd2, Psmd3, Psmd4, Psmd5, Psmd6, Psmd7, Psmd8, Psmd9, Psme1, Psme2, Psme3, Psme3ip1, Psme4, Psmf1, Psmg1, Psmg2, Psmg3, Psmg4, Pspc1, Psph, Psrc1, Pstk, Pstpip1, Pstpip2, Ptafr,
Ptbp1, Ptbp2, Ptbp3, Ptcd1, Ptcd2, Ptcd3, Ptch1, Ptch2, Ptdss1, Ptdss2, Pten, Pter, Ptgds, Ptger1, Ptger3, Ptger4, Ptges, Ptges2, Ptges3, Ptges3l, Ptgfr, Ptgfrn, Ptgir, Ptgr1, Ptgr2,
Ptgr3, Ptgs1, Ptgs2, Pth1r, Pthlh, Ptk2, Ptk2b, Ptk7, Ptma, Ptms, Ptn, Ptov1, Ptp4a1, Ptp4a2, Ptp4a3, Ptpa, Ptpdc1, Ptpn1, Ptpn11, Ptpn12, Ptpn13, Ptpn14, Ptpn18, Ptpn2, Ptpn21,
Ptpn22, Ptpn23, Ptpn3, Ptpn4, Ptpn5, Ptpn6, Ptpn9, Ptpra, Ptprd, Ptpre, Ptprf, Ptprg, Ptprh, Ptprj, Ptprk, Ptprm, Ptprn, Ptprn2, Ptprr, Ptprs, Ptpru, Ptrh1, Ptrh2, Ptrhd1, Pts,
Pttg1, Pttg1ip, Puf60, Pum1, Pum2, Pum3, Pura, Purb, Purg, Pus1, Pus10, Pus3, Pus7, Pus7l, Pusl1, Pvr, Pwp1, Pwp2, Pwwp2a, Pwwp2b, Pwwp3a, Pwwp3b, Pxdc1, Pxdn, Pxk,
Pxmp2, Pxmp4, Pxn, Pxylp1, Pycr1, Pycr2, Pycr3, Pygb, Pygl, Pygm, Pygo1, Pygo2, Pym1, Pyroxd1, Pyroxd2, Pyurf, Pzp2, Qars1, Qdpr, Qki, Qng1, Qpctl, Qprt, Qrfprl, Qrich1,
Qrich2, Qrsl1, Qser1, Qsox1, Qsox2, Qtgal, Qtman, Qtrt1, Qtrt2, R3hcc1, R3hcc1l, R3hdm1, R3hdm2, R3hdm4, Rab10, Rab11a, Rab11b, Rab11fip1, Rab11fip2, Rab11fip3, Rab11fip4, Rab11fip5, Rab12, Rab13, Rab14,
Rab15, Rab17, Rab18, Rab19, Rab1a, Rab1b, Rab20, Rab21, Rab22a, Rab23, Rab24, Rab25, Rab26, Rab27a, Rab28, Rab29, Rab2a, Rab2b, Rab30, Rab31, Rab32, Rab33b, Rab34, Rab35, Rab36,
Rab37, Rab39a, Rab39b, Rab3a, Rab3b, Rab3c, Rab3d, Rab3gap1, Rab3gap2, Rab3il1, Rab3ip, Rab40b, Rab40c, Rab42, Rab43, Rab44, Rab4a, Rab4b, Rab5a, Rab5b, Rab5c, Rab5if, Rab6a, Rab6b, Rab7,
Rab7b, Rab8a, Rab8b, Rab9, Rabac1, Rabep1, Rabep2, Rabepk, Rabgap1, Rabgap1l, Rabgef1, Rabggta, Rabggtb, Rabif, Rabl2, Rabl3, Rabl6, Rac1, Rac3, Racgap1, Rack1, Rad1, Rad17, Rad18, Rad21,
Rad23a, Rad23b, Rad50, Rad51, Rad51ap1, Rad51ap2, Rad51b, Rad51c, Rad51d, Rad52, Rad54b, Rad54l, Rad54l2, Rad9a, Rad9b, Radil, Radx, Rae1, Raet1e, Raf1, Rag1, Rai1, Rai14, Rai2, Rala,
Ralb, Ralbp1, Ralgapa1, Ralgapa2, Ralgapb, Ralgds, Ralgps1, Ralgps2, Raly, Ramac, Ramacl, Ramp1, Ramp2, Ramp3, Ran, Ranbp1, Ranbp10, Ranbp17, Ranbp2, Ranbp3, Ranbp3l, Ranbp6, Ranbp9, Rangap1, Rangrf,
Rap1a, Rap1b, Rap1gap, Rap1gds1, Rap2a, Rap2c, Rapgef1, Rapgef2, Rapgef3, Rapgef4, Rapgef6, Rapgefl1, Raph1, Rapsn, Rara, Rarb, Rarg, Rarres1, Rarres2, Rars1, Rars2, Rasa1, Rasa2, Rasa3, Rasa4,
Rasal1, Rasal2, Rasal3, Rasd1, Rasd2, Rasef, Rasgef1a, Rasgef1b, Rasgef1c, Rasgrf1, Rasgrf2, Rasgrp1, Rasgrp2, Rasgrp3, Rasgrp4, Rasl10a, Rasl10b, Rasl11a, Rasl11b, Rasl12, Rasl2-9, Rassf1, Rassf10, Rassf2, Rassf3,
Rassf4, Rassf5, Rassf6, Rassf7, Rassf8, Rassf9, Raver1, Raver2, Rb1, Rb1cc1, Rbak, Rbbp4, Rbbp5, Rbbp6, Rbbp7, Rbbp8, Rbbp8nl, Rbbp9, Rbck1, Rbfa, Rbfox2, Rbfox3, Rbis, Rbks, Rbl1,
Rbl2, Rbm10, Rbm11, Rbm12, Rbm12b1, Rbm12b2, Rbm14, Rbm15, Rbm15b, Rbm17, Rbm18, Rbm19, Rbm20, Rbm22, Rbm24, Rbm25, Rbm26, Rbm27, Rbm28, Rbm3, Rbm33, Rbm34, Rbm38, Rbm39, Rbm4,
Rbm41, Rbm42, Rbm43, Rbm45, Rbm46, Rbm47, Rbm48, Rbm4b, Rbm5, Rbm6, Rbm7, Rbm8a, Rbm8a2, Rbms1, Rbms2, Rbms3, Rbmx, Rbmx2, Rbmxl1, Rbp1, Rbp2, Rbp3, Rbp4, Rbpj, Rbpjl,
Rbpms, Rbpms2, Rbsn, Rbx1, Rc3h1, Rc3h2, Rcan1, Rcan2, Rcan3, Rcbtb1, Rcbtb2, Rcc1, Rcc1l, Rcc2, Rccd1, Rce1, Rchy1, Rcl1, Rcn1, Rcn2, Rcn3, Rcor1, Rcor2, Rcor3, Rcsd1,
Rdh1, Rdh10, Rdh11, Rdh12, Rdh13, Rdh14, Rdh16, Rdh16f1, Rdh16f2, Rdh5, Rdh7, Rdh9, Rdm1, Rdx, Rec114, Rec8, Reck, Recql, Recql4, Recql5, Reep2, Reep3, Reep4, Reep5, Reep6,
Reg3d, Rela, Relb, Relch, Rell1, Rell2, Relt, Rem1, Rem2, Renbp, Repin1, Reps1, Reps2, Rer1, Rere, Rerg, Rergl, Resf1, Rest, Retreg1, Retreg2, Retreg3, Retsat, Rev1, Rev3l,
Rex1bd, Rexo1, Rexo2, Rexo4, Rexo5, Rfc1, Rfc2, Rfc3, Rfc4, Rfc5, Rfesd, Rffl, Rfk, Rflna, Rflnb, Rfng, Rft1, Rftn1, Rfwd3, Rfx1, Rfx2, Rfx3, Rfx5, Rfx6, Rfx7,
Rfxank, Rfxap, Rgcc, Rgl1, Rgl2, Rgl3, Rgma, Rgmb, Rgn, Rgp1, Rgr, Rgs1, Rgs10, Rgs11, Rgs12, Rgs13, Rgs14, Rgs16, Rgs19, Rgs2, Rgs20, Rgs22, Rgs3, Rgs4, Rgs5,
Rgs6, Rgs7, Rgs7bp, Rgs8, Rgs9, Rgs9bp, Rgsl1, Rhbdd1, Rhbdd2, Rhbdd3, Rhbdf1, Rhbdf2, Rhbdl1, Rhbdl3, Rhbg, Rhcg, Rhd, Rheb, Rhebl1, Rhno1, Rhoa, Rhob, Rhobtb1, Rhobtb2, Rhobtb3,
Rhoc, Rhod, Rhof, Rhog, Rhoh, Rhoj, Rhoq, Rhot1, Rhot2, Rhou, Rhpn1, Rhpn2, Ribc1, Ribc2, Ric1, Ric8a, Ric8b, Rictor, Rida, Rif1, Rigi, Riiad1, Rilp, Rilpl1, Rilpl2,
Rimkla, Rimklb, Rims1, Rims3, Rin1, Rin2, Rin3, Ring1, Rinl, Rint1, Riok1, Riok2, Riok3, Riox1, Riox2, Ripk1, Ripk2, Ripk4, Ripor1, Ripor2, Ripor3, Ripply1, Ripply3, Rit1, Rita1,
Rlf, Rlim, Rln3, Rmc1, Rmdn1, Rmdn3, Rmi1, Rmi2, Rmnd1, Rmnd5a, Rmnd5b, Rmp64, Rnase1, Rnase10, Rnase11, Rnase13, Rnase4, Rnase9, Rnaseh1, Rnaseh2a, Rnaseh2b, Rnaseh2c, Rnasek, Rnasel, Rnaset2a,
Rnaset2b, Rnd1, Rnd2, Rnd3, Rnf10, Rnf103, Rnf11, Rnf111, Rnf113a1, Rnf113a2, Rnf114, Rnf115, Rnf121, Rnf122, Rnf123, Rnf126, Rnf128, Rnf13, Rnf130, Rnf135, Rnf138, Rnf138rt1, Rnf139, Rnf14, Rnf141,
Rnf144a, Rnf144b, Rnf145, Rnf146, Rnf149, Rnf150, Rnf152, Rnf157, Rnf166, Rnf167, Rnf168, Rnf169, Rnf17, Rnf170, Rnf181, Rnf182, Rnf183, Rnf185, Rnf186, Rnf187, Rnf19a, Rnf19b, Rnf2, Rnf20, Rnf207,
Rnf208, Rnf213, Rnf214, Rnf215, Rnf216, Rnf217, Rnf220, Rnf224, Rnf225, Rnf227, Rnf24, Rnf25, Rnf26, Rnf31, Rnf32, Rnf34, Rnf38, Rnf39, Rnf4, Rnf40, Rnf41, Rnf43, Rnf44, Rnf5, Rnf6,
Rnf7, Rnf7l, Rnf8, Rnft1, Rnft2, Rngtt, Rnh1, Rnls, Rnmt, Rnpc3, Rnpep, Rnpepl1, Rnps1, Ro60, Robo1, Robo2, Robo3, Rock1, Rock2, Rogdi, Rom1, Romo1, Ropn1l, Ror1, Ror2,
Rora, Rorb, Rorc, Rp1, Rp2, Rp9, Rpa1, Rpa3, Rpain, Rpap1, Rpap2, Rpap3, Rpe, Rpf1, Rpf2, Rpgr, Rpgrip1, Rpgrip1l, Rph3al, Rpia, Rpl10, Rpl10a, Rpl11, Rpl12, Rpl13,
Rpl13a, Rpl14, Rpl15, Rpl17, Rpl18, Rpl18a, Rpl19, Rpl21, Rpl22, Rpl22l1, Rpl23, Rpl23a, Rpl24, Rpl26, Rpl27, Rpl27a, Rpl28, Rpl29, Rpl3, Rpl30, Rpl31, Rpl32, Rpl34, Rpl35, Rpl35a,
Rpl36, Rpl36a, Rpl37, Rpl37a, Rpl38, Rpl39, Rpl3l, Rpl4, Rpl41, Rpl5, Rpl6, Rpl7, Rpl7a, Rpl7l1, Rpl8, Rpl9, Rplp0, Rplp1, Rplp2, Rpn1, Rpn2, Rpp14, Rpp21, Rpp25, Rpp25l,
Rpp30, Rpp38, Rprd1a, Rprd1b, Rprd2, Rprm, Rps10, Rps11, Rps12, Rps13, Rps14, Rps15, Rps15a, Rps16, Rps17, Rps18, Rps18-ps6, Rps19, Rps19bp1, Rps2, Rps20, Rps21, Rps23, Rps23rg1, Rps24,
Rps25, Rps26, Rps27, Rps27a, Rps27l, Rps28, Rps29, Rps3, Rps3a1, Rps4x, Rps5, Rps6, Rps6ka1, Rps6ka2, Rps6ka3, Rps6ka4, Rps6ka5, Rps6ka6, Rps6kb1, Rps6kb2, Rps6kc1, Rps6kl1, Rps7, Rps8, Rps9,
Rpsa, Rptor, Rpusd1, Rpusd2, Rpusd3, Rpusd4, Rrad, Rraga, Rragb, Rragc, Rragd, Rras, Rras2, Rrbp1, Rreb1, Rrm1, Rrm2, Rrm2b, Rrn3, Rrp1, Rrp12, Rrp15, Rrp1b, Rrp36, Rrp7a,
Rrp8, Rrp9, Rrs1, Rsad1, Rsad2, Rsbn1, Rsbn1l, Rsf1, Rsl1, Rsl1d1, Rsl24d1, Rsph1, Rsph14, Rsph3a, Rsph3b, Rsph4a, Rsph9, Rspo1, Rspo3, Rspry1, Rsrc1, Rsrc2, Rsrp1, Rsu1, Rtbdn,
Rtca, Rtcb, Rtel1, Rtf1, Rtf2, Rtkn, Rtkn2, Rtl5, Rtl6, Rtl8b, Rtl8c, Rtn2, Rtn3, Rtn4, Rtn4ip1, Rtn4r, Rtn4rl1, Rtn4rl2, Rtp3, Rtp4, Rtraf, Rttn, Rubcn, Rubcnl, Rufy1,
Rufy2, Rufy3, Rufy4, Rundc1, Rundc3a, Rundc3b, Runx1t1, Runx2, Runx3, Rusc1, Rusc2, Rusf1, Ruvbl1, Ruvbl2, Rwdd1, Rwdd2a, Rwdd3, Rwdd4a, Rxfp1, Rxfp2, Rxfp3, Rxra, Rxrb, Rxrg, Rxylt1,
Rybp, Ryk, Ryr3, S100a1, S100a10, S100a11, S100a13, S100a16, S100a2, S100a3, S100a4, S100a5, S100a6, S100a7a, S100a8, S100g, S100pbp, S1pr1, S1pr2, S1pr3, S1pr5, Saa1, Saa2, Saa4, Saal1,
Sac3d1, Sack1a, Sack1b, Sack1d, Sack1e, Sack1f, Sack1g, Sack1h, Sacm1l, Sacs, Sae1, Safb, Safb2, Sag, Sall2, Samd1, Samd10, Samd12, Samd13, Samd14, Samd15, Samd4, Samd5, Samd7, Samd8,
Samd9l, Samhd1, Samm50, Samtor, Sanbr, Sap25, Sap30, Sap30bp, Sap30l, Sapcd2, Sar1a, Sar1b, Saraf, Sardh, Sarm1, Sarnp, Sars1, Sars2, Sart1, Sart3, Sash1, Sass6, Sat1, Sat2, Satb1,
Satb2, Sav1, Saxo1, Saxo2, Saxo5, Saxo6, Saysd1, Sbds, Sbf1, Sbf2, Sbk1, Sbk2, Sbk3, Sbno1, Sbno2, Sbsn, Sbspon, Sc5d, Scaf1, Scaf11, Scaf4, Scaf8, Scai, Scamp1, Scamp2,
Scamp3, Scamp4, Scamp5, Scap, Scara3, Scara5, Scarb1, Scarb2, Scarf2, Sccpdh, Scd1, Scd2, Scd4, Scfd1, Scfd2, Scg2, Scg3, Scgb1a1, Scgb1b30, Scgb1c1, Schip1, Scin, Sclt1, Scly, Scmh1,
Scml2, Scml4, Scn1b, Scn2a, Scn2b, Scn3a, Scn3b, Scn5a, Scn7a, Scn8a, Scn9a, Scnm1, Scnn1a, Scnn1g, Sco1, Sco2, Scoc, Scp2, Scpep1, Scrib, Scrn1, Scrn2, Scrn3, Scrt1, Scrt2,
Sct, Scube1, Scube2, Scube3, Scx, Scyl1, Scyl2, Scyl3, Sdad1, Sdc1, Sdc2, Sdc3, Sdc4, Sdcbp, Sdccag8, Sde2, Sdf2, Sdf2l1, Sdf4, Sdha, Sdhaf2, Sdhaf3, Sdhaf4, Sdhb, Sdhc,
Sdhd, Sdk1, Sdk2, Sdr39u1, Sdr42e1, Sdr9c7, Sds, Sdsl, Sec11a, Sec11c, Sec13, Sec14l1, Sec14l2, Sec14l4, Sec14l5, Sec16a, Sec16b, Sec22a, Sec22b, Sec22c, Sec23a, Sec23b, Sec23ip, Sec24a, Sec24b,
Sec24c, Sec24d, Sec31a, Sec31b, Sec61a1, Sec61a2, Sec61b, Sec61bl, Sec61g, Sec62, Sec63, Secisbp2, Secisbp2l, Sectm1b, Seh1l, Sel1l, Sel1l3, Selenbp1, Selenof, Selenoh, Selenoi, Selenok, Selenom, Selenon, Selenoo,
Selenop, Selenos, Selenot, Selenow, Sell, Selp, Selplg, Sem1, Sema3a, Sema3b, Sema3c, Sema3d, Sema3e, Sema3f, Sema3g, Sema4a, Sema4b, Sema4c, Sema4d, Sema4f, Sema4g, Sema5a, Sema5b, Sema6a, Sema6b,
Sema6c, Sema6d, Sema7a, Senp1, Senp2, Senp3, Senp5, Senp6, Senp7, Senp8, Sephs1, Sephs2, Sepsecs, Septin1, Septin10, Septin11, Septin12, Septin2, Septin4, Septin5, Septin6, Septin7, Septin8, Septin9, Serac1,
Serbp1, Serf1, Serf2, Sergef, Serhl, Serinc1, Serinc2, Serinc3, Serinc4, Serinc5, Serp1, Serp2, Serpina11, Serpina1b, Serpina1c, Serpina1d, Serpina1e, Serpina3c, Serpina3k, Serpina3m, Serpina6, Serpinb12, Serpinb1a, Serpinb6a, Serpinb6b,
Serpinb6c, Serpinb8, Serpinb9, Serpinb9c, Serpinc1, Serpind1, Serpine1, Serpine2, Serpine3, Serpinf1, Serpinf2, Serping1, Serpinh1, Serpini1, Sertad1, Sertad2, Sertad3, Sertad4, Sesn1, Sesn2, Sesn3, Sestd1, Set, Setbp1, Setd1a,
Setd1b, Setd2, Setd3, Setd5, Setd6, Setd7, Setdb2, Setmar, Setx, Sez6, Sez6l, Sez6l2, Sf1, Sf3a1, Sf3a2, Sf3a3, Sf3b1, Sf3b2, Sf3b3, Sf3b4, Sf3b6, Sfi1, Sfmbt1, Sfmbt2, Sfpq,
Sfr1, Sfrp1, Sfrp2, Sfrp4, Sfswap, Sft2d1, Sft2d2, Sftpb, Sftpc, Sftpd, Sfxn1, Sfxn2, Sfxn3, Sfxn4, Sfxn5, Sgca, Sgcb, Sgcd, Sgce, Sgcg, Sgf29, Sgip1, Sgk1, Sgk2, Sgk3,
Sgms1, Sgms2, Sgo1, Sgo2, Sgo2b, Sgpl1, Sgpp1, Sgpp2, Sgsh, Sgsm1, Sgsm2, Sgsm3, Sgta, Sgtb, Sh2b1, Sh2b2, Sh2b3, Sh2d1a, Sh2d3c, Sh2d4a, Sh2d5, Sh2d6, Sh2d7, Sh3bgr, Sh3bgrl,
Sh3bgrl2, Sh3bgrl3, Sh3bp1, Sh3bp2, Sh3bp4, Sh3bp5, Sh3bp5l, Sh3d19, Sh3gl1, Sh3gl2, Sh3gl3, Sh3glb1, Sh3glb2, Sh3kbp1, Sh3pxd2a, Sh3pxd2b, Sh3rf1, Sh3rf2, Sh3rf3, Sh3tc1, Sh3tc2, Sh3yl1, Shank2, Shank3, Sharpin,
Shb, Shbg, Shc1, Shc2, Shc3, Shc4, Shcbp1, Shcbp1l, Shd, She, Shf, Shfl, Shisa2, Shisa3, Shisa4, Shisa5, Shisa6, Shisa7, Shisa8, Shisa9, Shisal1, Shisal2a, Shkbp1, Shld1, Shld2,
Shmt1, Shmt2, Shoc2, Shox2, Shpk, Shprh, Shq1, Shroom1, Shroom2, Shroom3, Siae, Siah1a, Siah1b, Siah2, Sidt1, Sidt2, Siglec1, Siglecg, Siglech, Sigmar1, Sik1, Sik2, Sik3, Sike1, Sil1,
Simc1, Sin3a, Sin3b, Sinhcaf, Sipa1, Sipa1l1, Sipa1l2, Sipa1l3, Sir2l1, Siral2, Sirpa, Sirpb1c, Sirt1, Sirt2, Sirt3, Sirt4, Sirt6, Sirt7, Sit1, Siva1, Six1, Six2, Six4, Six5, Six6,
Ska1, Ska2, Ska3, Skap1, Skap2, Ski, Skic2, Skic3, Skic8, Skida1, Skil, Skint11, Skp1, Skp2, Sla, Slain1, Slain2, Slamf8, Slbp, Slc10a1, Slc10a2, Slc10a3, Slc10a5, Slc10a6, Slc10a7,
Slc11a1, Slc11a2, Slc12a2, Slc12a3, Slc12a4, Slc12a5, Slc12a6, Slc12a7, Slc12a8, Slc12a9, Slc13a1, Slc13a2, Slc13a3, Slc13a4, Slc13a5, Slc14a1, Slc14a2, Slc15a3, Slc15a4, Slc15a5, Slc16a1, Slc16a10, Slc16a11, Slc16a12, Slc16a13,
Slc16a14, Slc16a2, Slc16a3, Slc16a4, Slc16a5, Slc16a6, Slc16a8, Slc16a9, Slc17a2, Slc17a3, Slc17a5, Slc17a6, Slc17a7, Slc17a9, Slc18b1, Slc19a1, Slc19a2, Slc19a3, Slc1a1, Slc1a2, Slc1a3, Slc1a4, Slc1a5, Slc1a6, Slc1a7,
Slc20a1, Slc20a2, Slc22a1, Slc22a15, Slc22a17, Slc22a20, Slc22a21, Slc22a23, Slc22a26, Slc22a27, Slc22a4, Slc22a5, Slc22a7, Slc23a1, Slc23a2, Slc24a2, Slc24a3, Slc25a1, Slc25a10, Slc25a11, Slc25a12, Slc25a13, Slc25a14, Slc25a15, Slc25a16,
Slc25a17, Slc25a19, Slc25a20, Slc25a22, Slc25a23, Slc25a24, Slc25a25, Slc25a26, Slc25a27, Slc25a28, Slc25a29, Slc25a3, Slc25a30, Slc25a32, Slc25a33, Slc25a34, Slc25a35, Slc25a36, Slc25a38, Slc25a39, Slc25a4, Slc25a40, Slc25a42, Slc25a43, Slc25a44,
Slc25a45, Slc25a46, Slc25a47, Slc25a5, Slc25a51, Slc25a53, Slc26a1, Slc26a11, Slc26a2, Slc26a6, Slc26a7, Slc26a8, Slc26a9, Slc27a1, Slc27a2, Slc27a3, Slc27a4, Slc27a5, Slc27a6, Slc28a3, Slc29a1, Slc29a2, Slc29a3, Slc29a4, Slc2a1,
Slc2a10, Slc2a12, Slc2a13, Slc2a2, Slc2a3, Slc2a4, Slc2a5, Slc2a6, Slc2a8, Slc2a9, Slc30a1, Slc30a2, Slc30a3, Slc30a4, Slc30a5, Slc30a6, Slc30a7, Slc30a8, Slc30a9, Slc31a1, Slc31a2, Slc33a1, Slc33a2, Slc34a2, Slc35a1,
Slc35a2, Slc35a3, Slc35a4, Slc35a5, Slc35b1, Slc35b2, Slc35b3, Slc35b4, Slc35c1, Slc35d1, Slc35d2, Slc35e1, Slc35e2, Slc35e3, Slc35e4, Slc35f1, Slc35f2, Slc35f3, Slc35f5, Slc35f6, Slc35g1, Slc35g2, Slc35h1, Slc36a1, Slc36a4,
Slc37a1, Slc37a2, Slc37a3, Slc37a4, Slc38a1, Slc38a10, Slc38a12, Slc38a2, Slc38a3, Slc38a6, Slc38a7, Slc38a9, Slc39a1, Slc39a10, Slc39a11, Slc39a13, Slc39a14, Slc39a2, Slc39a3, Slc39a4, Slc39a6, Slc39a7, Slc39a8, Slc39a9, Slc3a2,
Slc40a1, Slc41a1, Slc41a2, Slc41a3, Slc43a1, Slc43a2, Slc43a3, Slc44a1, Slc44a2, Slc44a3, Slc44a4, Slc45a3, Slc45a4, Slc46a1, Slc46a3, Slc47a1, Slc48a1, Slc49a3, Slc49a4, Slc4a11, Slc4a1ap, Slc4a2, Slc4a3, Slc4a4, Slc4a5,
Slc4a7, Slc4a8, Slc4a9, Slc50a1, Slc51b, Slc52a2, Slc52a3, Slc5a11, Slc5a3, Slc5a5, Slc5a6, Slc5a9, Slc60a1, Slc60a2a, Slc60a2b, Slc61a1, Slc66a1, Slc66a2, Slc66a3, Slc67a2, Slc68a1, Slc68a2, Slc6a12, Slc6a13, Slc6a15,
Slc6a16, Slc6a17, Slc6a19, Slc6a2, Slc6a20a, Slc6a21, Slc6a4, Slc6a6, Slc6a7, Slc6a8, Slc6a9, Slc71a2, Slc72a1, Slc75a1, Slc7a1, Slc7a10, Slc7a11, Slc7a2, Slc7a4, Slc7a5, Slc7a6, Slc7a6os, Slc7a7, Slc7a8, Slc7a9,
Slc8a2, Slc8a3, Slc8b1, Slc9a1, Slc9a2, Slc9a3, Slc9a4, Slc9a5, Slc9a6, Slc9a7, Slc9a8, Slc9a9, Slc9b1, Slc9b2, Slc9d1, Slco1a5, Slco1a7, Slco1a8, Slco1b2, Slco2a1, Slco2b1, Slco3a1, Slco4a1, Slco4c1, Slco5a1,
Slf1, Slf2, Slfn14, Slfn2, Slfn5, Slfn8, Slfn9, Slirp, Slit1, Slit2, Slit3, Slitrk2, Slitrk5, Slk, Slmap, Slpi, Sltm, Slu7, Slx1b, Slx4, Slx4ip, Slx9, Smad1, Smad2, Smad3,
Smad4, Smad5, Smad6, Smad7, Smad9, Smagp, Smap1, Smap2, Smarca4, Smarca5, Smarcad1, Smarcal1, Smarcb1, Smarcc1, Smarcc2, Smarcd1, Smarcd2, Smarcd3, Smarce1, Smc1a, Smc1b, Smc2, Smc3, Smc4, Smc5,
Smc6, Smchd1, Smco1, Smco2, Smcr8, Smdt1, Smg1, Smg5, Smg6, Smg7, Smg8, Smg9, Smim1, Smim10l1, Smim11, Smim12, Smim13, Smim14, Smim17, Smim19, Smim20, Smim22, Smim26, Smim29, Smim3,
Smim30, Smim33, Smim5, Smim7, Smim8, Smn1, Smndc1, Smo, Smoc2, Smok2b, Smox, Smpd1, Smpd2, Smpd3, Smpd4, Smpd5, Smpdl3a, Smpdl3b, Sms, Smtn, Smtnl2, Smu1, Smurf1, Smurf2, Smyd2,
Smyd3, Smyd4, Smyd5, Snai1, Snai2, Snai3, Snap23, Snap29, Snap47, Snapc1, Snapc2, Snapc3, Snapc4, Snapc5, Snapin, Snca, Sncaip, Snd1, Sned1, Snf8, Snhg16, Snip1, Snn, Snorc, Snph

Transcription factor: Esr1 (estrogen receptor 1 (alpha))
